Organism: Mus musculus
Source: Enrichr library MGI Mammalian Phenotype Level 4 2024
Set type: genes associated with a phenotype
Resource: http://www.informatics.jax.org/

Genes (160):
Xylt1, Samd9l, Tomm20, Ier3ip1, Brinp1, Arap1, Tasor2, Nexmif, Slc20a2, Zc3h7a, Cldn3, SI, Tecpr2, Itpr3, Nalf1, Pmpca, Otogl, Cyp17a1, Cspp1, Tspyl1, Ache, Semg1, Efna1, Atp7a, Taok1,
Zfp512, Trim15, Coq3, Synm, Mettl6, Wfs1, Kpna4, Ap2a1, Tmem97, Shank2, Slc47a1, Dhcr7, Dnajb2, Trank1, Arhgap21, Fzd3, Srsf5, Zer1, Nol9, Cobll1, St7, Tspan11, Mical3, Prr15l, Alg9,
Chrm4, Mypn, Aars2, Adh5, Samd11, Tfrc, Mprip, Cdc23, Gtf2ird1, Srpx2, Ptchd1, Nup153, Pfkfb4, Emilin2, Foxp2, Zdhhc16, Pgm1, Dnase1l2, Ctnnb1, Lyplal1, Eif4ebp2, Ino80, Ppfibp2, E2f4, Safb2,
Tmem131, Ppfia1, Trpa1, Tmem256, Eif4g1, Dusp18, Dync1h1, Mak16, Setbp1, Src, Tuba8, Sccpdh, Rnf144b, Cgref1, Cacna1h, Prss56, Tnrc6c, Adamtsl4, Dyrk1a, Krt25, Eps15l1, Plcb2, Ube2i, Dync1li2, Klkb1,
Sf3b3, Palmd, Sox14, Fbp2, Pkmyt1, Prrc2c, Emc10, Taok3, Ttc7b, Lrrc41, Wdr81, Brinp2, KIAA1549L, Ppp6c, Drd2, Srsf6, Shank3, Rigi, Zc3h13, Relch, Patj, Inhbb, Frmd6, Mtm1, Fmr1,
Ecpas, Elfn2, Fbxo21, Chrne, Pogz, Chrm2, Gphn, Ppfia3, Utp20, Prodh, C1ORF21, Popdc1, Acot12, Atp9b, Hspd1, Acap2, Slc41a2, Rab28, Ints7, Eml4, Tm4sf4, Stk35, Mier1, Hnrnph2, Tesk2,
Arid1b, Lmod3, Brip1, Gfpt2, Lpin3, Cep350, Mapk6, Rbm6, Slc39a10, Tubb2a

Gene set: Abnormal Vocalization MP:0001529
